GO term: protein polymerization
Species: Candidozyma auris
Database: Gene Ontology annotations
Description: The process of creating protein polymers, compounds composed of a large number of component monomers; polymeric proteins may be made up of different or identical monomers. Polymerization occurs by the addition of extra monomers to an existing poly- or oligomeric protein.
Identifier: GO:0051258
Synonyms: protein polymer biosynthesis; protein polymer biosynthetic process; protein polymer formation
Parent terms: is a protein-containing complex assembly
Child terms with annotated genes: actin filament polymerization (6); microtubule polymerization (1)
Aspect: biological process
Evidence codes: IEA electronic annotation

Genes annotated directly: acts upstream of or within, IEA (4):
- CJI97_001921
- CJI97_003295
- CJI97_003320
- CJI97_004953

Further genes annotated to more specific terms (7):
B9J08_002403, B9J08_003478, B9J08_000587, B9J08_001137, B9J08_001823, B9J08_004138, CJI97_003552
